Curated Gene Ontology annotations of one organism
Evidence codes: EXP inferred from experiment; IDA direct assay; ISS sequence or structural similarity

anaerobic ethylbenzene catabolic process (biological process, GO:0010130)
- ped ((S)-1-Phenylethanol dehydrogenase): involved in, IDA PMID:16388583

glycerol metabolic process (biological process, GO:0006071)
- glpK (Glycerol kinase): involved in, ISS

protein homotetramerization (biological process, GO:0051289)
- ped: involved in, IDA PMID:16388583

glycerol kinase activity (molecular function, GO:0004370)
- glpK: enables, ISS

oxidoreductase activity, acting on the CH-OH group of donors, NAD or NADP as acceptor (molecular function, GO:0016616)
- ped: enables, IDA PMID:16388583

protein homodimerization activity (molecular function, GO:0042803)
- hemF (Oxygen-dependent coproporphyrinogen-III oxidase): enables, ISS

succinyl-CoA:(R)-benzylsuccinate CoA-transferase activity (molecular function, GO:0033877)
- iaaL (Phenylsuccinyl-CoA transferase): enables, EXP PMID:27102732

Organism: Aromatoleum aromaticum EbN1
